rhinitis; sinusitis
Homo sapiens, Harmonizome dataset GAD Gene-Disease Associations

disease cluster belonging to disease group immune (Genetic Association Database)

Set type: disease
Association: gene-disease associations curated from genetic association studies
Measurement: genetic association by data aggregation from genome-wide association and other genetic association studies

Genes (11):
- ALOX5AP (arachidonate 5-lipoxygenase activating protein)
- TP73 (tumor protein p73)
- ALOX5 (arachidonate 5-lipoxygenase)
- CYSLTR1 (cysteinyl leukotriene receptor 1)
- IL33R (interleukin 33 receptor)
- GJB6 (gap junction protein beta 6)
- TLR2 (toll like receptor 2)
- GJB2 (gap junction protein beta 2)
- LTC4S (leukotriene C4 synthase)
- CYSLTR2 (cysteinyl leukotriene receptor 2)
- IL22RA1 (interleukin 22 receptor subunit alpha 1)
